# menadiol geranylgeranyltransferase activity

Organism: Sus scrofa
Source: Gene Ontology annotations
Aspect: molecular function
Evidence codes: IEA electronic annotation

Catalysis of the reaction: menadiol + (2E,6E,10E)-geranylgeranyl diphosphate = menaquinol-4 + diphosphate.

Genes annotated directly (1):
- UBIAD1 (UbiA prenyltransferase domain containing 1): enables, IEA

Identifier: GO:0120566
Parent terms: is a prenyltransferase activity
